# asthma-related traits, susceptibility to, 5

Organism: Homo sapiens
Source: GenCC gene-disease validity submissions

Genes (1):
- IRAK3 (interleukin 1 receptor associated kinase 3): limited (autosomal dominant, Ambry Genetics)

Identifier: MONDO:0012607
